# molecular adaptor activity (GO:0060090)

Organism: Rattus norvegicus
Source: miEAA, GO Annotations indirect mature

microRNAs (41):
- rno-let-7a-5p
- rno-let-7b-5p
- rno-let-7c-5p
- rno-let-7d-3p
- rno-let-7i-5p
- rno-miR-1-3p
- rno-miR-106b-5p
- rno-miR-124-3p
- rno-miR-128-3p
- rno-miR-129-5p
- rno-miR-132-3p
- rno-miR-133a-3p
- rno-miR-138-5p
- rno-miR-146a-5p
- rno-miR-15b-5p
- rno-miR-16-5p
- rno-miR-181b-5p
- rno-miR-185-5p
- rno-miR-221-3p
- rno-miR-222-3p
- rno-miR-223-3p
- rno-miR-23a-3p
- rno-miR-23b-3p
- rno-miR-24-3p
- rno-miR-26b-5p
- rno-miR-290
- rno-miR-29a-3p
- rno-miR-29b-3p
- rno-miR-29c-3p
- rno-miR-320-3p
- rno-miR-324-5p
- rno-miR-328a-3p
- rno-miR-34a-5p
- rno-miR-378a-5p
- rno-miR-382-5p
- rno-miR-543-5p
- rno-miR-652-3p
- rno-miR-7a-5p
- rno-miR-7b
- rno-miR-92a-3p
- rno-miR-93-5p
